GO term: photoreceptor cell morphogenesis
Species: Canis lupus familiaris
Database: Gene Ontology annotations
Description: The process in which the structures of a photoreceptor cell are generated and organized. This process occurs while the initially relatively unspecialized cell is acquiring the specialized features of a photoreceptor cell, a sensory cell that reacts to the presence of light. An example of this is found in Drosophila melanogaster.
Identifier: GO:0008594
Parent terms: is a cell morphogenesis involved in neuron differentiation; part of photoreceptor cell development
Aspect: biological process
Evidence codes: IBA biological aspect of ancestor; IEA electronic annotation

Genes annotated directly (2):
- CDHR1 (cadherin related family member 1): involved in, IEA
- CFAP418 (cilia and flagella associated protein 418): involved in, IBA
